# PMC9044796-13048 2022 986 MOESM1 ESM.xlsx-down bind-ID

Organism: Homo sapiens
Source: Enrichr library Rummagene signatures
Set type: gene sets mined from supplementary tables of open-access papers
Resource: https://rummagene.com/

Labelled down (201):
FAAP20 ETHE1 DCLK2 TNNT1 PC MAPK3 PLOD1 ADAP1 CAPG TMEM121 FBLN1 CTSH NUDT8 ARHGAP45 PAQR5 PXMP4 TEAD3 HRH1 G0S2 SLC52A3 SLC46A3 SMC1A COL6A2 IL18 FGFR3
TKFC CERS4 LY6E MAST1 MMP1 VAMP8 FBLN2 PTPRG ZNF362 STARD3 RIPK4 SULT1C2 ALKBH7 CAV2 SIX5 POLD4 SCN1B TRIM31 FBLIM1 HDAC11 RHPN2 KIF12 RHPN2P1 ACBD4 SDC1
AP1M1 UFC1 KMT5B MT4 PEMT GRB7 PLXND1 LRRC75A MAL DNAJC4 ZNF706 BCAT2 AVEN MYH10 EEF1AKMT1 NAB1 VCAN DHRSX SKAP2 CES2 SYN2 SRSF12 ROGDI HSD17B1 RNASET2
TLCD5 FKBP2 METRNL BCL7C HOXB5 NME4 PTDSS2 COL5A1 PROC POLM PLCG2 DNPH1 CHCHD5 CYBA PALM CARHSP1 MALL SH3BGRL3 PTPRS FSCN1 UNC13D ALDH2 SPACA6 POLR1A MED25
JUNB SIRPA ZNF653 RASSF7 APBB1 ARHGAP23 SRRM3 AGA MFSD6 FSTL3 CC2D2B EGR1 IFITM3 IER5L CLEC11A MYO1C TCAP MUC1 FOXA2 C1QL1 S1PR3 CFD WTIP FUZ NAT14
SDHC EGFL7 ST6GALNAC4 FNDC5 CA12 WWOX RTKN CHST2 RRAD CENPB MRPL54 TSPAN9 IMPA2 TPM2 SLC4A11 RFLNB BMP1 ECHDC3 PLCXD1 SLC39A4 AIG1 CCDC15 RARRES2 IFITM2 COL4A1
MRC2 RAB15 SPTBN2 CHKB HSPB1 CHD3 SHKBP1 GPC1 GALK1 ZNF444 FARP1 HFE PGAP3 NUDT14 LHPP KCTD15 TRMT2B MISP HOXB7 ATP5F1D GABBR1 RRAS DMTN EMC10 SEMA3F
OCEL1 OTUD7B PNMT LLGL2 CDKN1C GSTT1 FAM20C COL4A2 UBE2S MAP3K6 OSBPL5 ZFAT ANXA2R APRT CD99 DNAAF3 PROS1 PIMREG KCNMB4 SHROOM2 DTX4 FOLR1 CAVIN3 SCRN2 METRN
PITPNM3

Study: PMC9044796
